KCND2 (Homo sapiens): relations recorded in curated interaction databases

KCND2 interacts with BAG1 (IntAct/BioGRID) [PMID 28514442, 33961781]; BAG3 (IntAct/BioGRID) [PMID 28514442, 33961781]; DLG4 (BioGRID/HPRD) [PMID 12435606]; DPP10 (BioGRID) [PMID 15454437]; DPP6 (BioGRID) [PMID 15454437, 23692269]; FLNA (BioGRID) [PMID 20498229]; FLNC (BioGRID/HPRD) [PMID 11102480]; GNB4 (IntAct/BioGRID) [PMID 28514442]; HSPA8 (IntAct/BioGRID) [PMID 28514442, 33961781]; IL16 (HPRD) [PMID 10479680]; KCNE4 (BioGRID) [PMID 20498229]; KCNIP1 (BIND/IntAct/BioGRID/HPRD) [PMID 10676964, 14980207, 15184042, 15358149]; KCNIP2 (IntAct/BioGRID/HPRD) [PMID 10676964, 11287421, 14623880, 14980201, 15358149, 19361449 and 2 more]; KCNIP3 (BioGRID) [PMID 23692269, 32641494]; KCNIP4 (HPRD) [PMID 11847232]; KCTD17 (IntAct/BioGRID) [PMID 28514442, 33961781]; KCTD2 (IntAct/BioGRID) [PMID 28514442, 33961781]; KCTD5 (IntAct/BioGRID) [PMID 28514442, 33961781]; NCS1 (BioGRID/HPRD) [PMID 11606724]; STUB1 (IntAct/BioGRID) [PMID 28514442]; TLR3 (BioGRID) [PMID 30758987].
KCND2 is in a complex with DPP10 (CORUM) [PMID 15454437]; KCNIP2 (IntAct) [PMID 11747815, 14681455].